mitotic g1 dna damage checkpoint
Homo sapiens, Harmonizome dataset GO Biological Process Annotations 2015

A mitotic cell cycle checkpoint that detects and negatively regulates progression through the G1/S transition of the cell cycle in response to DNA damage. (Gene Ontology, GO_0031571)

Link: http://amigo.geneontology.org/amigo/term/GO:0031571
Set type: biological process

Genes (10):
CCND1 CDK2 FBXO31 GIGYF2 RFWD3 RPA2 RPS27L TP53 TP63 TP73
